Nitric oxide elimination (NOE)
Therapeutic Target Database, clinical trial target



Drugs by highest clinical status
Phase 1: NOX-700 (modulator)
